Organism: Saccharomyces cerevisiae S288C
Source: Gene Ontology annotations
Aspect: molecular function
Evidence codes: IEA electronic annotation; IMP mutant phenotype

Genes annotated directly (1):
- ROT2 (glucan 1,3-alpha-glucosidase ROT2): enables, IMP PMID:8910335; IEA

GO term: Glc2Man9GlcNAc2 oligosaccharide glucosidase activity
Catalysis of the reaction: Glc(2)Man(9)GlcNAc(2)-[protein] + H2O = GlcMan(9)GlcNAc(2)-[protein] + beta-D-glucopyranose.
Identifier: GO:0106407
Parent terms: is a alpha-glucosidase activity
